Phenotype: Abnormality of urine homeostasis
Species: Homo sapiens
Database: Human Phenotype Ontology gene annotations
Description: An abnormality of the composition of urine or the levels of its components.
Identifier: HP:0003110
Synonyms: Pee issues; Urine issues
Parent terms: is a Abnormality of metabolism/homeostasis; is a Abnormality of the urinary system physiology
Child terms with annotated genes: Low urinary cyclic AMP response to PTH administration (3); Parathormone-independent increased renal tubular calcium reabsorption (3); Abnormal urinary electrolyte concentration (132); Abnormal urine cytology (194); Crystalluria (3); Abnormal urinary mineral level (1); Abnormal urine pH (155); Abnormal macroscopic urine appearance (62); Abnormal urine metabolite level (658); Abnormal urine osmolality (10)
Further genes annotated only to more specific terms: 798

Genes with this phenotype in their diseases (7):
- CTNNB1 (catenin beta 1): Adrenocortical carcinoma (ORPHA:1501, occasional)
- ZNRF3 (zinc and ring finger 3): Adrenocortical carcinoma (ORPHA:1501, occasional)
- TP53 (tumor protein p53): Adrenocortical carcinoma (ORPHA:1501, occasional)
- HOGA1 (4-hydroxy-2-oxoglutarate aldolase 1): Primary hyperoxaluria type 3 (ORPHA:93600, very frequent)
- PRKAR1A (protein kinase cAMP-dependent type I regulatory subunit alpha): Adrenocortical carcinoma (ORPHA:1501, occasional)
- TERT (telomerase reverse transcriptase): Adrenocortical carcinoma (ORPHA:1501, occasional)
- CDKN2A (cyclin dependent kinase inhibitor 2A): Adrenocortical carcinoma (ORPHA:1501, occasional)
